Compound: VEGF Receptor 2 Kinase Inhibitor II
Species: Homo sapiens
Database: DSigDB
Evidence: kinase inhibitor profiling, RBC panel

Targets (4):
- NTRK3 (neurotrophic receptor tyrosine kinase 3): 11.87% of control activity at 0.5uM
- FLT3 (fms related receptor tyrosine kinase 3): 3.86% of control activity at 0.5uM
- LRRK2 (leucine rich repeat kinase 2): 7.03% of control activity at 0.5uM
- MAP4K4 (mitogen-activated protein kinase kinase kinase kinase 4): 6.84% of control activity at 0.5uM
